membraneproximal
Homo sapiens, Harmonizome dataset GeneRIF Biological Term Annotations

Set type: biological term
Association: gene-biological term associations from literature-supported statements describing functions of genes
Measurement: association by literature curation

Genes (44):
ADAM17 ADORA1 AGER AVPR2 BSG CALM1 CD2 CD2BP2 CD3D CD3E CD3G CD47 CSF3R CTSG EGFR EPOR FCER1A GNRHR GPBAR1 GPR15 HLA-DRB1 HLA-DRB3 IL18R1 ITGA2B ITGAM
ITGB1 ITGB2 ITGB3 JAK2 KDR KIR3DL1 LIFR MSR1 SEMA4D SFTPD SIRPA SLC9A6 TMX1 TMX2 TNFRSF1A TNFRSF1B TRA TRB VEGFA
